Transcription factor: KDM5D (lysine demethylase 5D)
Species: Homo sapiens
Database: TransmiR v3, ChIP-seq

Level 1: binding at a predicted promoter (15):
- hsa-mir-562
- hsa-mir-10525
- hsa-mir-554
- hsa-mir-626
- hsa-mir-6516
- hsa-mir-10396a
- hsa-mir-640
- hsa-mir-340
- hsa-mir-12130
- hsa-mir-491
- hsa-mir-4715
- hsa-mir-3940
- hsa-mir-6846
- hsa-mir-3648-2
- hsa-mir-1303

Level 2: binding at a promoter supported by high-throughput data (16):
- hsa-mir-1203
- hsa-mir-548ar
- hsa-mir-1306
- hsa-mir-3618
- hsa-mir-1278
- hsa-mir-3146
- hsa-mir-4515
- hsa-mir-6070
- hsa-mir-4519
- hsa-mir-6502
- hsa-mir-4485
- hsa-mir-4727
- hsa-mir-5000
- hsa-mir-6780a
- hsa-let-7i
- hsa-mir-6512
